# Noninflammatory disorders of cervix

Organism: Homo sapiens
Source: Enrichr library PheWeb 2019
Set type: genes mapped to variants associated with a trait
Resource: http://pheweb.sph.umich.edu/

Genes (17):
- BMP4 (bone morphogenetic protein 4)
- C2CD2 (C2 calcium dependent domain containing 2)
- CHORDC1 (cysteine and histidine rich domain containing 1)
- CLTA (clathrin light chain A)
- CREB3L2 (cAMP responsive element binding protein 3 like 2)
- CX3CR1 (C-X3-C motif chemokine receptor 1)
- FGGY (FGGY carbohydrate kinase domain containing)
- GNE (glucosamine (UDP-N-acetyl)-2-epimerase/N-acetylmannosamine kinase)
- LRMDA (leucine rich melanocyte differentiation associated)
- MYO16 (myosin XVI)
- RP11-297M9.1
- RP11-463D19.2
- STAU2 (staufen double-stranded RNA binding protein 2)
- TENM2 (teneurin transmembrane protein 2)
- TTLL7 (tubulin tyrosine ligase like 7)
- ZC4H2 (zinc finger C4H2-type containing)
- ZFP42 (ZFP42 zinc finger protein)
